regulation of ryanodine-sensitive calcium-release channel activity
Xenopus tropicalis, Gene Ontology annotations

Any process that modulates the activity of a ryanodine-sensitive calcium-release channel. The ryanodine-sensitive calcium-release channel catalyzes the transmembrane transfer of a calcium ion by a channel that opens when a ryanodine class ligand has been bound by the channel complex or one of its constituent parts.

Identifier: GO:0060314
Parent terms: is a regulation of transmembrane transporter activity; is a regulation of release of sequestered calcium ion into cytosol
Aspect: biological process
Evidence codes: IBA biological aspect of ancestor

Genes annotated directly (1):
- fkbp1b (FKBP prolyl isomerase 1B): involved in, IBA
